GO term: negative regulation of mature B cell apoptotic process
Species: Sus scrofa
Database: Gene Ontology annotations
Description: Any process that stops, prevents, or reduces the frequency, rate, or extent of mature B cell apoptotic process.
Identifier: GO:0002906
Synonyms: down regulation of mature B cell apoptosis; down-regulation of mature B cell apoptosis; downregulation of mature B cell apoptosis
Parent terms: is a negative regulation of B cell apoptotic process; is a regulation of mature B cell apoptotic process
Regulates: negatively regulates mature B cell apoptotic process
Aspect: biological process
Evidence codes: IEA electronic annotation

Genes annotated directly (2):
- MIF (macrophage migration inhibitory factor): involved in, IEA
- CD74 (CD74 molecule): involved in, IEA
